Organism: Xenopus tropicalis
Source: Gene Ontology annotations
Aspect: biological process
Evidence codes: IBA biological aspect of ancestor

Genes annotated directly (1):
- tlcd2 (TLC domain containing 2): involved in, IBA

Further genes annotated to more specific terms (23):
cav3.2 cav3 nlgn3 XB5932841 chmp5 ubxn2b spast chmp4b chmp4c ppp1cc reep4 XB5759208 brox chmp7 ankle2 XB5922676 chmp6 ubxn2a cav2 cav1 nsfl1c chmp2a pacsin2

GO term: membrane assembly
The aggregation, arrangement and bonding together of a set of components to form a membrane.
Identifier: GO:0071709
Parent terms: is a cellular component assembly; is a membrane organization; part of membrane biogenesis
Child terms with annotated genes: membrane raft assembly (7); nuclear membrane reassembly (15); postsynaptic membrane assembly (1); presynaptic membrane assembly (1)
